# Labetalol

Organism: Homo sapiens
Source: Enrichr library IDG Drug Targets 2022
Set type: protein targets of a drug or compound
Resource: https://drugcentral.org/

Genes (12):
ADRA1A, ADRA1B, ADRA1D, ADRB1, ADRB2, CYP2D6, HTR1A, HTR2B, RCE1, SIGMAR1, SLC6A2, SLC6A3
